retinitis pigmentosa 60
Saccharomyces cerevisiae S288C, Alliance of Genome Resources disease annotations

A retinitis pigmentosa that has material basis in mutation in the PRPF6 gene on chromosome 20q13.33.

Identifier: DOID:0110411
Synonyms: RP60
Parent terms: is a autosomal dominant disease; is a retinitis pigmentosa
Evidence codes: IEA electronic annotation

Associated genes (1):
- PRP6 (U4/U6-U5 snRNP complex subunit PRP6): implicated via orthology, IEA based on PRPF6 (Hsa)
